# PMC7061208-BMB-53-082 Supple2.xls-down S5637 Vs SV HUC 1-Unnamed 14

Organism: Homo sapiens
Source: Enrichr library Rummagene signatures
Set type: gene sets mined from supplementary tables of open-access papers
Resource: https://rummagene.com/

Labelled down (128):
ADAM19, ADGRA3, AGPAT5, AJAP1, AMOTL1, ANKS6, ANXA7, ARMH3, ASB7, ATXN7, AXIN1, BICRAL, BRCA1, CAP2, CCDC7, CCNY, CIZ1, COL5A1, CRAMP1, CRIM1, CTBP2, CTNNA1, DDIT4, DENND1A, DHCR24,
DHTKD1, DIAPH3, DLC1, DNAJC6, DOCK1, DPYSL2, DTNB, DTNBP1, ECHDC3, EFCAB11, ERGIC1, ERICH1, EVI5, FAF1, FLNB, FN1, FOXJ3, GAPVD1, GARNL3, GLRX3, GMDS, GPI, GSE1, HABP4, HAGH,
HMGCS1, HSPA9, HSPB1, KAZN, KCNMA1, KCNQ5, KIRREL3, KLHDC4, LCMT1, MAST3, MEIS3, MEIS3P1, MEIS3P2, MID1, MYBL2, MYH14, NEK11, NEURL1B, NFAT5, NID2, NPHP4, NRXN1, NSD2, NSUN2, NUP153,
OPHN1, ORC4, PARN, PCSK5, PHF7, PKD1, PLOD2, POMT1, PPP1R13B, PRKCSH, PRKCZ, PTPA, R3HCC1L, RAB28, RANBP9, RFC4, RNF213, ROR1, RPS15A, RRM2, RUFY1, SHROOM3, SLC44A2, SNX5, SP100,
SPATA6, SPECC1, SPOCK1, SSR1, STK3, TBC1D22A, TCF4, TCFL5, TENM3, TGFBR3, TKT, TMEM65, TNFRSF11A, TNRC6A, TRIO, TUSC3, UACA, UBE2K, UGCG, USP25, USP9Y, VPS35L, WLS, YTHDF1, ZBTB46,
ZDHHC7, ZRANB1, ZYG11A

Study: PMC7061208
